Disease: Behavioral and psychological symptoms of dementia
Species: Homo sapiens
Database: DisGeNET, all sources
UMLS: C4285807
Class: Sign or Symptom

Score 0.1 to 0.3 (1):
- APOE (apolipoprotein E)

Score below 0.1, mostly text-mined (71):
- BCHE (butyrylcholinesterase)
- BDNF (brain derived neurotrophic factor)
- HTR2A (5-hydroxytryptamine receptor 2A)
- SNCA (synuclein alpha)
- ADAMTS2 (ADAM metallopeptidase with thrombospondin type 1 motif 2)
- APP (amyloid beta precursor protein)
- CSF2 (colony stimulating factor 2)
- GBA1 (glucosylceramidase beta 1)
- LAMC2 (laminin subunit gamma 2)
- MECP2 (methyl-CpG binding protein 2)
- PAEP (progestagen associated endometrial protein)
- PAH (phenylalanine hydroxylase)
- SLC6A3 (solute carrier family 6 member 3)
- SLC6A4 (solute carrier family 6 member 4)
- TSC2 (TSC complex subunit 2)
- C9orf72 (C9orf72-SMCR8 complex subunit)
- MCIDAS (multiciliate differentiation and DNA synthesis associated cell cycle protein)
- AGRP (agouti related neuropeptide)
- ARR3 (arrestin 3)
- ARSA (arylsulfatase A)
- ATP5F1A (ATP synthase F1 subunit alpha)
- CASR (calcium sensing receptor)
- COMT (catechol-O-methyltransferase)
- CRYGD (crystallin gamma D)
- CSF1R (colony stimulating factor 1 receptor)
- CSPG4 (chondroitin sulfate proteoglycan 4)
- CXADR (CXADR cell adhesion molecule)
- CYP2B6 (cytochrome P450 family 2 subfamily B member 6)
- DRD3 (dopamine receptor D3)
- FLNB (filamin B)
- FMR1 (fragile X messenger ribonucleoprotein 1)
- GAD1 (glutamate decarboxylase 1)
- GPX4 (glutathione peroxidase 4)
- HTR1A (5-hydroxytryptamine receptor 1A)
- HTR2C (5-hydroxytryptamine receptor 2C)
- IFNA1 (interferon alpha 1)
- IFNA13 (interferon alpha 13)
- IGF1 (insulin like growth factor 1)
- IL1RN (interleukin 1 receptor antagonist)
- IL6 (interleukin 6)
- IL17A (interleukin 17A)
- SMCP (sperm mitochondria associated cysteine rich protein)
- MTR (5-methyltetrahydrofolate-homocysteine methyltransferase)
- NFKBIL1 (NFKB inhibitor like 1)
- NOS1 (nitric oxide synthase 1)
- ORM1 (orosomucoid 1)
- PDGFRB (platelet derived growth factor receptor beta)
- PRKAR1A (protein kinase cAMP-dependent type I regulatory subunit alpha)
- PRNP (prion protein (Kanno blood group))
- SLC22A2 (solute carrier family 22 member 2)
- SPG7 (SPG7 matrix AAA peptidase subunit, paraplegin)
- SRY (sex determining region Y)
- TSC1 (TSC complex subunit 1)
- USO1 (USO1 vesicle transport factor)
- ARTN (artemin)
- LGI1 (leucine rich glioma inactivated 1)
- NR1I3 (nuclear receptor subfamily 1 group I member 3)
- TRIM13 (tripartite motif containing 13)
- NXF1 (nuclear RNA export factor 1)
- CYP46A1 (cytochrome P450 family 46 subfamily A member 1)
- ECD (ecdysoneless cell cycle regulator)
- TARDBP (TAR DNA binding protein)
- SEC14L2 (SEC14 like lipid binding 2)
- PRND (prion like protein doppel)
- CHD8 (chromodomain helicase DNA binding protein 8)
- SHANK3 (SH3 and multiple ankyrin repeat domains 3)
- LRRK2 (leucine rich repeat kinase 2)
- DAOA (D-amino acid oxidase activator)
- NPS (neuropeptide S)
- CXADRP1 (CXADR pseudogene 1)
- STIN2-VNTR
